GO term: adenine/cytosine mispair binding
Species: Escherichia coli K-12
Database: Gene Ontology annotations
Description: Binding to a double-stranded DNA region containing an A/C mispair.
Identifier: GO:0032136
Synonyms: A/C mispair binding; C/A mispair binding
Parent terms: is a mismatched DNA binding
Aspect: molecular function
Evidence codes: IDA direct assay

Genes annotated directly (1):
- mutS (DNA mismatch repair protein MutS): enables, IDA PMID:11237867
